Set: Leukemia
Species: Homo sapiens
Database: Harmonizome dataset ClinVar Gene-Phenotype Associations 2025
Description: A cancer that affects the blood or bone marrow characterized by an abnormal proliferation of blood cells.. A progressive, malignant disease of the blood-forming organs, characterized by distorted proliferation and development of leukocytes and their precursors in the blood and bone marrow. Leukemias were originally termed acute or chronic based on life expectancy but now are classified according to cellular maturity. Acute leukemias consist of predominately immature cells; chronic leukemias are composed of more mature cells. (From The Merck Manual, 2006)|A malignant (clonal) hematologic disorder, involving hematopoietic stem cells and characterized by the presence of primitive or atypical myeloid or lymphoid cells in the bone marrow and the blood. Leukemias are classified as acute or chronic based on the degree of cellular differentiation and the predominant cell type present. Leukemia is usually associated with anemia, fever, hemorrhagic episodes, and splenomegaly. Common leukemias include acute myeloid leukemia, chronic myelogenous leukemia, acute lymphoblastic or precursor lymphoblastic leukemia, and chronic lymphocytic leukemia. Treatment is vital to patient survival; untreated, the natural course of acute leukemias is normally measured in weeks or months, while that of chronic leukemias is more often measured in months or years. (Experimental Factor Ontology, EFO_0000565)
Set type: phenotype
Association: gene-phenotype associations by crowd-sourced curation
Measurement: genetic association by literature curation

Genes (3):
ABL1, GATA2, PAX5
